Gene set: benzo(e)pyrene
Species: Homo sapiens
Database: Harmonizome dataset CTD Gene-Chemical Interactions
Description: An ortho- and peri-fused polycyclic arene consisting of five fused benzene rings. It is listed as a Group 3 carcinogen by the IARC. (Chemical Entities of Biological Interest Ontology, CHEBI_34567)
Link: http://ctdbase.org/detail.go?type=chem&acc=C026487
Set type: chemical
Association: gene-chemical associations by manual literature curation
Measurement: association by literature curation

Genes (8):
CASP7, AHR, CASP9, CYP1A1, GNMT, CASP8, CASP3, CASP12
